Transcription factor: ZNF99 (zinc finger protein 99)
Species: Homo sapiens
Database: ChEA3 tissue library, breast
Content: genes co-expressed with the factor in samples of this tissue

Co-expressed genes (300):
GRIA4, LLNLF-187D8.1, MAS1, DZANK1, LRRC2, ABHD1, RP11-507M3.1, CCR4, LILRA2, AC083899.1, LRRC36, TCF23, FBXO48, SLC36A2, OLA1P2, PCDHB1, POLN, AC129778.2, SCLY, LPO, OR7D2, ZNF284, CTD-2521M24.4, MRO, PRSS40A,
ZNF382, MORN3, PRAM1, PGBD4, FHIT, TBR1, SLC51A, ALG14, RP11-124D2.7, ZFR2, SLC3A1, PPIL6, HYKK, TMEM236, NPFFR1, DAPK2, SLC25A34, KCNV1, RP11-15G8.1, GPALPP1, NANOG, CATSPERG, MS4A10, RIPPLY3, ZNF383,
MTND1P10, CA5A, RPH3A, ZNF665, CSF2RA, TSPAN19, ZNF568, CRPPA, ASB18, AP4S1, ZNF490, IL5RA, GPLD1, EFCAB11, MOGAT3, IYD, BCL2L14, ZIM3, CFAP299, ZNF716, RP11-286N22.8, ZNF70, HIF3A, ODAD1, RP11-15B24.5,
PNLIPRP1, MCF2L2, MTCO1P25, CHST6, C10orf67, ZNF674, GCM1, CHST12, ATP1A4, RP11-111M22.2, ZNF101, MIR9-1HG, SAG, PCDHGB6, KCNG4, TMEM266, ZNF154, AC025335.1, ZFPM2, CDH7, PTGES3L, GALR1, CACNA1A, AC009967.3, ACYP2,
IDO2, ZNF529, ZNF850, KCTD19, NIFKP4, GABRG3, C16orf95, ZNF430, CCL16, FAM153B, RP11-307A17.2, AGBL1, AC016712.1, NKAP, CFAP221, CTD-2311M21.2, CNR2, DRAXIN, LGI1, CTSLP2, CCNB3P1, CYP17A1, KLRD1, NOS2P3, CDH8,
SLC35E3, CABP4, RRN3P1, ZNF268, C2orf81, ZNF556, SLC7A14, ZNF506, FRMPD1, DNAL1, GEMIN6, SNX29P2, CRYBB2P1, C5AR2, RP11-209M4.1, PINLYP, RP11-169L17.3, CNGB1, MRLN, RPGRIP1L, HAP1, LRRC19, DNAI4, OLA1P3, CCDC27,
ZNF233, FGF13, SLC9A4, ZNF483, PIGP, TMC2, PRND, RNFT2, NOS1, LRRC57, PPP5D1P, ACBD7, ZKSCAN3, SCN3B, AC068044.1, UQCRHL, RP11-266I3.1, ZNF829, FAM182B, SYT5, RPS6KA5, SUZ12P1, TOGARAM2, RP1-296G17.3, GFRAL,
TRIM72, CALN1, NANOGNB, SEPTIN14, ZNF774, MTND4P30, BCORP1, TSPAN10, DHODH, TMEM192, VSIG1, AC156455.2, RP11-34P1.1, RHD, GOLGA2P11, AMER3, TMEM116, KCNMB1, OAZ3, ST18, FAM27D1, CFAP92, AGBL4, SEC14L6, GPR82,
DACT3, BCL2L15, EPS15P1, AICDA, RP11-381O7.3, ZNF66, ZNF891, SMIM31, SIGLEC8, MPLKIP, ZNF844, SLC24A4, INO80C, TCEANC2, CHRNA7, ZNF445, RP11-722G7.1, KCNA7, CTD-2369P2.10, ABRAXAS1, MAP3K15, MDS2, IZUMO1, C2orf92, LILRA5,
KIF6, MPP4, CCDC30, SPMIP5, RP11-44F14.1, NOX4, ZNF225, RIMS1, ALG11, KCNJ14, ZNF285, RP11-408E5.8, GPR137C, ZNF793, FFAR4, CYB5R5, ZNF726, KLHL33, ZBTB25, CABP1, SLC16A10, ONECUT3, TLCD3B, WDR31, NOL9,
RP11-58E21.1, SVOP, ZNF321P, SIGLEC10, ZNF519, GABRB3, RINL, ANKLE1, FOXP2, TLCD2, TRMT9B, AC074141.3, AC110926.4, XKR4, FRRS1L, RAD51D, RP11-617J18.1, C8orf34, RP11-597G23.1, RP11-108F14.1, CROCCP3, CTD-2547L16.3, AC008686.1, ZNF554, PCBD2,
NIBAN3, OTOA, MTND3P3, RP11-455G16.1, YWHAQP5, ZNF442, ZNF765, CORIN, MTO1, CASP16P, USP9YP9, ZNF396, RP11-74M13.4, RP11-339B9.1, SLC4A5, CACNB4, ZNF835, DPY19L2P2, RPLP0P2, AC111200.2, TMEM130, RP11-12A20.7, AC006335.6, PCDHGA8, AC010086.5
